# Chromosome X

Organism: Homo sapiens
Source: miEAA, miRBase Chromosomes precursor

microRNAs (118):
- hsa-mir-4536-2
- hsa-mir-362
- hsa-mir-384
- hsa-mir-510
- hsa-mir-888
- hsa-mir-3202-2
- hsa-mir-6858
- hsa-mir-105-1
- hsa-mir-2114
- hsa-mir-1264
- hsa-mir-509-3
- hsa-mir-106a
- hsa-mir-509-1
- hsa-mir-545
- hsa-mir-4768
- hsa-mir-3202-1
- hsa-mir-3672
- hsa-mir-1184-2
- hsa-mir-660
- hsa-mir-718
- hsa-mir-6894
- hsa-mir-450a-1
- hsa-mir-509-2
- hsa-mir-664b
- hsa-let-7f-2
- hsa-mir-513a-1
- hsa-mir-374b
- hsa-mir-4328
- hsa-mir-548m
- hsa-mir-4536-1
- hsa-mir-12129
- hsa-mir-421
- hsa-mir-6086
- hsa-mir-891b
- hsa-mir-891a
- hsa-mir-92a-2
- hsa-mir-3690-1
- hsa-mir-548ax
- hsa-mir-19b-2
- hsa-mir-504
- hsa-mir-1277
- hsa-mir-892b
- hsa-mir-1587
- hsa-mir-500b
- hsa-mir-767
- hsa-mir-514a-2
- hsa-mir-1184-3
- hsa-mir-503
- hsa-mir-374a
- hsa-mir-513c
- hsa-mir-934
- hsa-mir-361
- hsa-mir-514b
- hsa-mir-4330
- hsa-mir-105-2
- hsa-mir-890
- hsa-mir-448
- hsa-mir-766
- hsa-mir-514a-1
- hsa-mir-424
- hsa-mir-4769
- hsa-mir-892a
- hsa-mir-892c
- hsa-mir-506
- hsa-mir-4767
- hsa-mir-6895
- hsa-mir-676
- hsa-mir-1184-1
- hsa-mir-505
- hsa-mir-4329
- hsa-mir-223
- hsa-mir-98
- hsa-mir-3978
- hsa-mir-1911
- hsa-mir-548aj-2
- hsa-mir-18b
- hsa-mir-548am
- hsa-mir-1468
- hsa-mir-507
- hsa-mir-1912
- hsa-mir-6134
- hsa-mir-6857
- hsa-mir-651
- hsa-mir-513a-2
- hsa-mir-501
- hsa-mir-500a
- hsa-mir-1298
- hsa-mir-325
- hsa-mir-3937
- hsa-mir-548i-4
- hsa-mir-8088
- hsa-mir-1321
- hsa-mir-502
- hsa-mir-374c
- hsa-mir-363
- hsa-mir-320d-2
- hsa-mir-532
- hsa-mir-188
- hsa-mir-513b
- hsa-mir-542
- hsa-mir-764
- hsa-mir-221
- hsa-mir-450a-2
- hsa-mir-652
- hsa-mir-20b
- hsa-mir-452
- hsa-mir-508
- hsa-mir-450b
- hsa-mir-514a-3
- hsa-mir-4666b
- hsa-mir-6089-1
- hsa-mir-222
- hsa-mir-3915
- hsa-mir-224
- hsa-mir-4770
- hsa-mir-548f-5
- hsa-mir-23c
- hsa-mir-548an
